Organism: Homo sapiens
Source: Probes & Drugs

Targets (5):
- LEF: biochemical pActivity 5.6
- CYP1A2 (cytochrome P450 family 1 subfamily A member 2): biochemical pActivity 4.9
- CYP2D6 (cytochrome P450 family 2 subfamily D member 6 (gene/pseudogene)): biochemical pActivity 6.9
- ALDH1A1 (aldehyde dehydrogenase 1 family member A1): biochemical pActivity 4.95
- CYP3A4 (cytochrome P450 family 3 subfamily A member 4): biochemical pActivity 5.9

Compound: PD132481
